GO term: glial cell migration
Species: Mus musculus
Database: Gene Ontology annotations
Description: The orderly movement of a glial cell, non-neuronal cells that provide support and nutrition, maintain homeostasis, form myelin, and participate in signal transmission in the nervous system.
Identifier: GO:0008347
Synonyms: glia cell migration
Parent terms: is a cell migration; part of gliogenesis
Child terms with annotated genes: telencephalon glial cell migration (31); Schwann cell migration (2); astrocyte cell migration (7); microglial cell migration (2)
Aspect: biological process
Evidence codes: IDA direct assay; IEA electronic annotation; IMP mutant phenotype; ISO sequence orthology; ISS sequence or structural similarity

Genes annotated directly (9):
- Cd9 (CD9 antigen): involved in, IEA; ISO
- Cspg4 (chondroitin sulfate proteoglycan 4): acts upstream of or within, IDA (results in movement of oligodendrocyte) PMID:10366628
- Fn1 (fibronectin 1): involved in, ISO
- Matn2 (matrilin 2): acts upstream of or within, IDA PMID:19295126
- Ndn (necdin, MAGE family member): acts upstream of or within, IMP (occurs in medulla oblongata lateral wall; results in movement of radial glial cell) PMID:15972963; IMP (occurs in cerebellum; results in movement of radial glial cell) PMID:15972963
- Nr2e1 (nuclear receptor subfamily 2, group E, member 1): acts upstream of or within, IMP (occurs in neural retina; results in movement of astrocyte) PMID:15371513
- P2ry12 (purinergic receptor P2Y, G-protein coupled 12): involved in, ISO
- Tgfb2 (transforming growth factor, beta 2): involved in, ISS; IEA; ISO
- Vcan (versican): involved in, ISO

Genes annotated directly: involved in, ISO; IEA (5):
Ccl2, Epha4, P2ry1, Ptprb, Tspo

Further genes annotated to more specific terms (39):
Adat2 Adat3 Adgrg1 Apcdd1 Arhgef7 Bmerb1 Ccl3 Cdk5 Cdk5r1 Cdk5r2 Col3a1 Ctnnb1 Dab1 Dab2ip Dcx Disc1 Enpp1 Foxg1 Gli3 Hexb Lamb1 Lrp8 Mboat7 Mmp14 Pafah1b1
Pi4ka Pmp22 Prcd Reln Rtn4 Scrib Socs7 Srgap2 Sun1 Sun2 Syne2 Ulk4 Wdr47 Zmiz1
